# regulation of osteoclast differentiation

Organism: Homo sapiens
Source: Gene Ontology annotations
Aspect: biological process
Evidence codes: IBA biological aspect of ancestor; IDA direct assay; IEA electronic annotation; ISS sequence or structural similarity; NAS non-traceable author statement; TAS traceable author statement

Any process that modulates the frequency, rate or extent of osteoclast differentiation.

Genes annotated directly (7):
- UBASH3B (ubiquitin associated and SH3 domain containing B): involved in, IBA; IEA
- BGLAP (bone gamma-carboxyglutamate protein): involved in, NAS PMID:10486212
- CEBPB (CCAAT enhancer binding protein beta): involved in, ISS; IEA
- CAMK4 (calcium/calmodulin dependent protein kinase IV): involved in, TAS PMID:18930438
- MTOR (mechanistic target of rapamycin kinase): involved in, ISS; IEA
- TFE3 (transcription factor binding to IGHM enhancer 3): involved in, IEA
- PRXL2A (peroxiredoxin like 2A): involved in, IDA PMID:19951071

Further genes annotated to more specific terms (54):
- MAFB (MAF bZIP transcription factor B)
- POU4F1 (POU class 4 homeobox 1)
- TNF (tumor necrosis factor)
- CARTPT (CART prepropeptide)
- CSF1 (colony stimulating factor 1)
- TNFAIP6 (TNF alpha induced protein 6)
- TYROBP (transmembrane immune signaling adaptor TYROBP)
- TMEM64 (transmembrane protein 64)
- IFNG (interferon gamma)
- TCTA (T cell leukemia translocation altered)
- LRRC17 (leucine rich repeat containing 17)
- KISS1 (KiSS-1 metastasis suppressor)
- PPP3CA (protein phosphatase 3 catalytic subunit alpha)
- DUSP18 (dual specificity phosphatase 18)
- TM4SF19 (transmembrane 4 L six family member 19)
- TLR3 (toll like receptor 3)
- CCR1 (C-C motif chemokine receptor 1)
- IL12B (interleukin 12B)
- TRAF6 (TNF receptor associated factor 6)
- TNFRSF11A (TNF receptor superfamily member 11a)
- UNQ5830/PRO19650/PRO19816
- TREM2 (triggering receptor expressed on myeloid cells 2)
- FBN1 (fibrillin 1)
- RPTOR (regulatory associated protein of MTOR complex 1)
- CCL3 (C-C motif chemokine ligand 3)
- KISS1R (KISS1 receptor)
- DLK1 (delta like non-canonical Notch ligand 1)
- CORO1C (coronin 1C)
- PPARGC1B (PPARG coactivator 1 beta)
- GPR137B (G protein-coupled receptor 137B)
- IL17A (interleukin 17A)
- STAC2 (SH3 and cysteine rich domain 2)
- GPR137 (G protein-coupled receptor 137)
- GPR55 (G protein-coupled receptor 55)
- LILRB4 (leukocyte immunoglobulin like receptor B4)
- TMEM178A (transmembrane protein 178A)
- IL23A (interleukin 23 subunit alpha)
- LILRB1 (leukocyte immunoglobulin like receptor B1)
- TLR4 (toll like receptor 4)
- IL4 (interleukin 4)
- NOTCH2 (notch receptor 2)
- FBXW7 (F-box and WD repeat domain containing 7)
- POU4F2 (POU class 4 homeobox 2)
- TNFSF11 (TNF superfamily member 11)
- NEDD9 (neural precursor cell expressed, developmentally down-regulated 9)
- LTF (lactotransferrin)
- EEIG1 (estrogen-induced osteoclastogenesis regulator 1)
- FSTL3 (follistatin like 3)
- LILRB3 (leukocyte immunoglobulin like receptor B3)
- IL23R (interleukin 23 receptor)
- ZNF675 (zinc finger protein 675)
- CALCA (calcitonin related polypeptide alpha)
- OCSTAMP (osteoclast stimulatory transmembrane protein)
- ERFE (erythroferrone)

Identifier: GO:0045670
Parent terms: is a regulation of myeloid leukocyte differentiation
Regulates: regulates osteoclast differentiation
Child terms with annotated genes: negative regulation of osteoclast differentiation (27); positive regulation of osteoclast differentiation (27)
